TG(20:4(8Z,11Z,14Z,17Z)/20:1(11Z)/22:5(7Z,10Z,13Z,16Z,19Z))
Homo sapiens, Harmonizome dataset HMDB Metabolites of Enzymes

Link: http://www.hmdb.ca/metabolites/HMDB55593
Set type: metabolite
Association: protein-metabolite associations by manual literature curation
Measurement: association by literature curation

Genes (34):
- APOA1 (apolipoprotein A1)
- APOA4 (apolipoprotein A4)
- APOA5 (apolipoprotein A5)
- APOB (apolipoprotein B)
- APOC3 (apolipoprotein C3)
- APOE (apolipoprotein E)
- CD36 (CD36 molecule (CD36 blood group))
- CEL (carboxyl ester lipase)
- CES1 (carboxylesterase 1)
- CETP (cholesteryl ester transfer protein)
- CPT1A (carnitine palmitoyltransferase 1A)
- CPT1B (carnitine palmitoyltransferase 1B)
- CPT2 (carnitine palmitoyltransferase 2)
- DGAT1 (diacylglycerol O-acyltransferase 1)
- DGAT2 (diacylglycerol O-acyltransferase 2)
- LIPA (lipase A, lysosomal acid type)
- LIPC (lipase C, hepatic type)
- LIPE (lipase E, hormone sensitive type)
- LIPF (lipase F, gastric type)
- LIPG (lipase G, endothelial type)
- LPL (lipoprotein lipase)
- MGLL (monoglyceride lipase)
- MOGAT1 (monoacylglycerol O-acyltransferase 1)
- MOGAT2 (monoacylglycerol O-acyltransferase 2)
- MOGAT3 (monoacylglycerol O-acyltransferase 3)
- MTTP (microsomal triglyceride transfer protein)
- P4HB (prolyl 4-hydroxylase subunit beta)
- PLB1 (phospholipase B1)
- PNLIP (pancreatic lipase)
- PNLIPRP1 (pancreatic lipase related protein 1)
- PNLIPRP2 (pancreatic lipase related protein 2 (gene/pseudogene))
- PNPLA3 (patatin like domain 3, 1-acylglycerol-3-phosphate O-acyltransferase)
- PNPLA4 (patatin like domain 4, phospholipase and triacylglycerol lipase)
- SLC27A1 (solute carrier family 27 member 1)
